# Upbeat nystagmus

Organism: Homo sapiens
Source: Human Phenotype Ontology gene annotations

In primary position, the eyes drift slowly downward and then spontaneously beat upward. Upward gaze accentuates the nystagmus. The associated oscillopsias are often very irritating, but the symptoms are usually transient.

Genes with this phenotype in their diseases (2):
- AHDC1 (AT-hook DNA binding motif containing 1): AHDC1-related intellectual disability-obstructive sleep apnea-mild dysmorphism syndrome (ORPHA:412069, frequent)
- FGF14 (fibroblast growth factor 14): spinocerebellar ataxia 27A (OMIM:193003)

Identifier: HP:0011477
Parent terms: is a Vertical nystagmus
